Gene list: EW-12
Species: Homo sapiens
Database: Harmonizome dataset COSMIC Cell Line Gene Mutation Profiles
Set type: cell line
Association: gene-cell line associations by mutation of gene in cell line
Measurement: gene mutation by data aggregation

Genes (300):
CUBN, EPS8, KDM8, SMPX, URB1, NOP53, HRNR, TTC5, ADAMTS8, PTPRB, KANK2, PIEZO1, PRKDC, MUC5B, MYO9A, LRRC8D, CLVS2, SPHK1, MCOLN3, MYO15A, CARD14, HBA1, KCTD9, PI4KA, MYBPC2,
ADCY8, MYO1D, POLA1, ANKDD1A, PIM3, PAPLN, NTPCR, ELMOD3, TRMT44, SETX, CER1, NOTCH4, IMPG2, MARK2, ZC3H3, ICAM5, USP41P, RPL14, SPATA2L, FNDC7, DGAT1, HEPACAM, FAM124A, COG4, PCDHGB1,
C1GALT1C1, FRMPD2, ALDH3B2, COL15A1, SEMA6B, FBXL5, MTERF4, ADAM20, GZMA, TRIM66, SLC27A1, ADCY3, KDM4D, AHNAK2, RNF32, SPPL2C, ZMYM4, AMOTL1, HSF2, ERGIC3, PCLO, MCTP2, PTBP1, TNFRSF10C, CHD4,
CCL5, PPAN-P2RY11, ONECUT3, GRIN1, HACD1, ZNF596, FBXO32, OR6C75, MAGEB6, PHKG1, PCK1, MPP1, ERI3, ADAMTS13, TBX15, CACNA1B, ANKRD36C, SECTM1, KIF27, SLC12A8, NPPB, SLC22A16, NLRC3, PHLDB1, TDRD7,
C2CD2, EFHC1, TRAF2, SUSD1, KNTC1, BAZ1B, ARHGEF26, PPP1R13B, TMEM54, MUC4, ZFHX4, MRTFB, ACTR5, BUB3, PDGFRL, KIAA1671, SCO2, CCDC18, EPPIN, ADAMTSL2, SLC52A2, ZNF512B, TRAIP, KALRN, ALDH1B1,
ZNG1E, HIVEP2, ZNF236, RUBCN, GSTM5, SDK1, RPS6KA3, GEMIN5, TXNDC5, POLA2, AKNA, FLG2, STAG2, SYNE2, FNIP1, EPB41L5, TTN, CLCA2, MARCHF10, VPS13C, ABCA13, SNAPC4, PRTFDC1, NLRP3, ATP5PF,
EMILIN1, RAI1, SPRYD4, TRIM26, ZNF641, KPNA7, GPSM2, PLEKHH3, CEL, UNK, LAMB3, NPR3, C1RL, RPS6KC1, TMEM176A, ARHGEF10, NLRP4, TIPE2, SLC22A9, SHANK2, CRNN, ADGRF2P, FNDC3B, TP53, GTF2E1,
AMIGO3, DCAF8, MYF5, COASY, PDIA2, EPHA6, GRHL1, RAD21L1, UBOX5, TINAGL1, KMT2C, GPM6A, PLXNA3, ANGEL1, PF4V1, GOLGA6L2, PSG6, ASTE1, ALX4, SPP2, CASTOR3P, CXXC5, TSSC4, ACACB, EPM2A,
FBN2, TAF15, DRC3, TSPAN10, OR51D1, ZNF550, TANC2, FRMD4A, PARS2, IRF2BPL, POLR3E, SMCHD1, SEPSECS, SPTBN5, ALDH9A1, BCL11B, KIR3DX1, TMPRSS15, ANKRD18A, BSN, NELFCD, CDH4, CLSTN2, FANCM, UNC119,
MUC19, NUP188, PRR12, HDAC10, ZBTB46, GC, SMPD3, MYOM2, CHRNB1, MUC5AC, TRIB1, KIF14, ZZZ3, PCDHB15, SYCP2, ATP10D, GTF2B, DHX34, MROH2A, SNAP91, HPCAL1, STON2, KMT2D, CPT1A, FBN3,
LNX1, PAPPA, SLC7A2, AXIN2, FKBP9, CCDC38, LRRC42, FLG, ZNF547, HNRNPCL1, FSD2, PDZD4, VCPKMT, HCRTR1, C8B, PKLR, PKD1L1, DYRK2, CSMD1, SERPINB10, ADGRL4, RASSF4, HECW1, SYTL2, CRYBG2,
EVI5, HERC2, KLRC3, KCNA5, GAB3, SIPA1L3, ZNF83, WNK1, EZR, SNAPC2, ATIC, PRSS16, C1QL1, SAMD4A, MIIP, PPAN, NECTIN4, ZNF317, MCM3AP, SORBS1, DDX12P, GALNT1, ADAMTS1, MGAM, TAS2R42
